Organism: Homo sapiens
Source: ChEA3 tissue library, heart
Content: genes co-expressed with the factor in samples of this tissue

Co-expressed genes (300):
SAA2-SAA4, PPP1R2P1, FAM25A, KRT13, XX-FW81066F1.2, SRD5A2, UGT1A6, FAM25BP, CCDC179, HMGB1P35, RP11-403I13.9, OR5BK1P, ACSM4, HCG22, CTD-2547E10.6, AC016582.2, RP11-1036E20.7, CTD-2285G11.1, RP11-343C2.7, CTD-2313N18.7, C3orf85, PKD1L3, CH17-385C13.2, RP11-213G2.1, FAM238A,
DEFB109B, OR52H2P, SPTLC1P1, XXBAC-BPG181B23.6, RP11-403I13.4, RPS21P4, RP11-84A14.6, PDE4DIPP4, CCDC196, TAT, CYP4F2, RP11-69H7.2, RP11-885B4.2, RP11-343C2.9, RNF186, RPL23AP34, RP11-262H14.11, MT1DP, RNASE3, CYP4A26P, RP11-15B24.3, LGALS17A, KRT6A, AP005242.1, LRCOL1,
KRT4, DMBT1, SAA4, BP-2171C21.2, NUP210P3, RP11-382B18.5, GLUD1P2, KRT6C, SMIM2, ERICH6, SNX18P26, RP3-465N24.5, RP11-475I24.9, RP11-506K19.1, DEFB109D, GOLGA8M, F11, RP5-937E21.8, HNRNPA1P7, RBBP4P2, SIGLEC22P, PRSS51, ESRRAP2, RP11-346J10.2, AC010642.2,
FAM91A3P, RP4-614O4.11, OR2A1, C4BPA, PGBD4P3, AC018804.6, OR6U2P, IGKJ2, MIPEPP3, RP11-392E22.5, AC144568.4, PFN1P3, TMEM238L, ALDH3B2, DPYS, CTC-295J13.3, MUC22, AKR1C8, SCEL, INHCAP, KRT78, TMEM61, PPP1R42, RP11-403P17.5, DEFB109A,
BMS1P21, BMS1P3, AC090958.5, RP11-274B21.13, AC005779.2, CDR1, AC007389.1, SPDYE18, RP11-204M4.2, IL36RN, NUPR2, MUC5B, ACOT6, HNRNPCP2, ZNF705A, FAM3D, RP11-553K23.2, RP11-495P10.10, TEX21P, GPR79P, FAM187B2P, OR8T1P, TEX12, MGAM2, DRC11L,
RP11-1221G12.2, RP11-73B2.6, LY6D, PRYP3, RP3-511B24.5, ULK4P2, WEE2, RP11-407P15.1, AC000095.12, CCDC192, RP11-17M15.2, RP11-100G15.12, RP11-369J21.13, TRDC, ENPP7P4, HCG27, RP11-23J9.6, MRPL35P3, CEP164P1, ATP13A5, UGT2B10, ACSM5P1, PARP4P3, ERLEC1P1, AC009120.3,
AP002884.2, SMURF2P1, RPSAP41, SFTA3, RP11-353N4.5, PDZK1P1, SEPTIN14P19, RP11-50E11.2, RP11-402G3.5, SCGB1A1, RAB44, HLA-J, KRT5, RP11-123K3.4, RP3-369A17.2, ANKRD18DP, DPPA2P4, CTD-2207L17.1, HMGN2P27, MEI4, BMS1P22, RP11-323I15.3, REG3G, RP11-119D9.4, RP11-141C7.5,
PFN1P4, RP11-131M6.1, AGAP10P, ST3GAL1P1, GCSHP3, ACMSD, BMS1P7, OR2A4, MKRN3, SPINK7, RP11-508N22.9, KRT6B, CH17-478G19.2, OR7E126P, PPP1R2P10, CDIPTOSP, ANKRD20A11P, NR2E3, OR6C68, GJA9, RP3-391O22.3, SLC25A24P1, AC018735.1, ULK4P1, GS1-259H13.13,
HNRNPCP3, RP11-690I21.3, AC130709.1, TRGV1, AGAP13P, CALHM6, RP11-211N8.3, TRGV2, RP11-551L14.8, EEF1DP2, AC004381.8, RNASE2, UGT2B7, TRGV5, PFN1P6, H2BP1, NPM1P23, TP53TG3, RP11-55J15.2, ANTXRL, ULK4P3, VPS11, MS4A15, OFD1P6Y, AQP2,
RP3-401D24.1, AC131097.4, KRTAP5-2, RP13-33H18.1, ENO4, SUGT1P1, TRIM26BP, C20orf204, TPBGL, RP1-302G2.5, AC213203.1, RASA4DP, LINC00674, RP1, TMED6, FTCDNL1, PLGLA, ZBTB45P1, RP11-472I20.5, MISFA, OR4N2, RP11-145E5.5, H3P4, ZBTB32, MRPS6P2,
CT62, RP11-157L3.6, PLGLB2, RP11-795F19.5, ZP3RP, AC010547.9, PTP4A1P6, OR52V1P, SYNJ2BP-COX16, GHRL, AC138028.1, CYP2G1P, RP11-206L10.8, RPL23AP87, ACKR5, SUGT1P3, C1QTNF9B, ATE1OSP, HCAR2, RP11-605P22.1, AC010731.4, RP4-803A2.2, RP11-848G14.2, BMS1P12, RP11-433C9.3,
CFAP99, ENDOU, RP11-193F5.4, RBM8B, AC027682.1, RP11-6L6.2, DFFBP1, BCRP1, RNASE7, ZNF839P1, TP53TG3D, SRP54-AS1, RAB40AL, RP11-104G3.2, RP11-697N18.3, RP11-1281K21.2, RAET1G, ST13P15, PRSS21, RP11-1223D19.2, HCAR3, LILRA3, NUS1P2, TSGA13, RP13-210D15.4

Transcription factor: HSFY2 (heat shock transcription factor Y-linked 2)
